Set: gastrointestinal dysmotility
Species: Homo sapiens
Database: Harmonizome dataset HPO Gene-Disease Associations
Description: Abnormal intestinal contractions, such as spasms and intestinal paralysis, related to the loss of the ability of the gut to coordinate muscular activity because of endogenous or exogenous causes. (Human Phenotype Ontology, HP_0002579)
Link: http://compbio.charite.de/hpoweb/showterm?id=HP:0002579
Set type: phenotype
Association: gene-phenotype associations by mapping disease genes to disease phenotypes
Measurement: association by data aggregation

Genes (23):
AAAS, ACTA2, ACTB, ACTG2, CAVIN1, CFM1, CFTR, DHCR7, FAH, FLNA, FLVCR1, FOXP3, GMPPA, GUCY1A1, GUCY2C, HMBS, IDS, MTRFR, POLG, PSTPIP1, SLC6A8, TNXB, TYMP
